# GO0042588 zymogen granule

Organism: Rattus norvegicus
Source: miEAA, miRWalk GO mature

microRNAs (1):
rno-miR-1-3p
